Organism: Danio rerio
Source: FishEnrichr library GO Biological Process GeneRIF Predicted zscore
Set type: genes predicted for the term from their co-expression with genes already linked to it

Genes (117):
akap12b, anln, apela, arf5, asb11, aspm, asz1, atp2b1a, aurka, avd, axin1, bmp2b, brd2a, caprin2, ccnd1, ccne1, cdc25b, cdh1, cdk2, cdk9, cdt1, cenpw, chd7, cnot8, cnp,
ctcf, ctnna1, ctsba, cxcr4a, cyp11a1.1, cyp26a1, ddx27, ddx39ab, desi2, dhx16, dkc1, dtl, eif4ebp3l, elavl1a, elovl7b, epcam, esco2, etv4, ezh2, fbl, fgfr1a, foxh1, galnt3, gdf3, gdf9,
gna13b, gspt1l, hcfc1a, hdac1, her5, her7, id1, irag2, kri1, lbr, mapk14a, metap2b, micall2a, mych, nanog, ncapd2, ncaph, nipblb, nolc1, nucleolin, orai1b, pak4, pcna, pias4a, pip5k1aa,
plrg1, pou5f3, rac1a, racgap1, rap1aa, rarab, rbpja, ror2, ryk, sae1, sall4, sass6, slc16a3b, slc43a1a, smad5, smarca4a, smyd5, snai1a, snu13b, snw1, sox11b, sox19a, sox3, sp5l, ssrp1a,
stm, tbp, tbx16, tdgf1, tjp3, tmprss4a, tnpo2a, tor1, tp53, ttk, uhrf1, unga, utp25, vgll4l, vox, vrtn, wdr18

Gene list: regulation of MAP kinase activity (GO:0043405)
